Organism: Caenorhabditis elegans
Source: WormEnrichr library Anatomy AutoRIF Predicted zscore
Set type: genes predicted for the term from their co-expression with genes already linked to it

Genes (200):
aat-3, abts-3, acy-3, aex-3, ajm-1, apa-2, atgp-1, attf-4, B0198.3, bam-2, bug-1, C14A11.2, C24A8.6, C29H12.6, C34F6.10, C46C2.2, camt-1, cdh-1, cdh-9, ceh-6, cfi-1, che-12, che-3, clc-8, cpna-5,
crb-1, cst-2, ctbp-1, cutl-26, daf-19, daf-3, ddr-1, ddr-2, deb-1, dep-1, dex-1, dgk-1, dip-2, dlg-1, dnbp-1, dys-1, efn-2, egl-10, egl-19, egl-2, egl-30, egl-8, ephx-1, eps-8, exc-5,
exc-7, F10E7.9, F10G8.8, F11D5.1, F14B8.5, F25F8.1, F26F12.3, F28E10.1, F32B5.7, F33G12.6, F43B10.1, F47G4.4, F54C8.6, F54E4.3, fln-2, fmi-1, fmil-1, frm-3, frm-5.1, frm-7, gbb-1, gfrl-1, gid-2, gldi-9, gogo-1,
gpb-1, grdn-1, H10E21.5, H11E01.3, hda-4, hif-1, hlb-1, hlh-30, hst-3.2, igcm-1, inx-1, jac-1, jmjd-3.1, jnk-1, jph-1, K05F1.6, K09F5.6, kin-29, klc-2, klp-4, kpc-1, lad-2, ldb-1, lev-10, lgc-39,
lin-14, lin-17, lin-2, lin-59, lrch-1, lrk-1, madd-2, magi-1, max-1, mig-10, mig-38, mig-39, miz-1, mpz-1, mrp-1, myrf-2, ncam-1, nep-21, nhr-3, nlg-1, nlr-1, nrx-1, olrn-1, pitp-1, plc-1,
plx-2, pry-1, ptp-1, ptp-3, R03H10.2, rga-9, rhgf-1, rig-1, rig-3, rpm-1, rrc-1, rsf-1, sad-1, scd-1, sem-4, set-19, shn-1, slo-1, sma-9, spc-1, spv-1, sup-37, syd-1, syd-2, syg-1,
syg-2, T28D6.4, tag-278, tax-6, ten-1, tln-1, toca-1, toe-4, tpa-1, ttx-1, ttyh-1, tub-2, uig-1, unc-10, unc-103, unc-104, unc-13, unc-14, unc-18, unc-2, unc-33, unc-36, unc-41, unc-44, unc-51,
unc-53, unc-6, unc-70, unc-73, unc-79, unc-80, unc-83, unc-9, vab-15, vab-3, W01C8.5, W03G11.4, wdfy-3, wdr-62, Y39G10AR.11, Y43F8C.3, Y64G10A.7, Y73F8A.5, Y75B8A.6, zag-1, zfh-2, zfp-1, ZK265.7, ZK287.1, zoo-1

Set: lateral nerve cord
